Organism: Homo sapiens
Source: Human Reference Atlas ASCT+B tables
Organ: allen brain
References: Siletti, Kimberly et al. 2022. "Transcriptomic diversity of cell types across the adult human brain." bioRxiv. https://doi.org/10.1101/2022.10.12.511898; https://doi.org/10.1101/2022.10.12.511898

Gene markers (2):
- GUCA1C (guanylate cyclase activator 1C)
- RP11-238K6.2

Cell type: DLCT6b_97, allen brain
Located in: cerebral cortex
